Organism: Homo sapiens
Source: GenCC gene-disease validity submissions

Genes (1):
- PRODH (proline dehydrogenase 1): definitive (autosomal recessive, ClinGen) PMID:10192398 PMID:12217952; strong (autosomal recessive, Labcorp Genetics (formerly Invitae)) PMID:5031477 PMID:10192398; definitive (autosomal recessive, Laboratory for Molecular Medicine); supportive (autosomal recessive, Orphanet) PMID:20524212 PMID:23462603; 1 more

Disease: hyperprolinemia type 1
Identifier: MONDO:0009400
